Organism: Homo sapiens
Source: Enrichr library Rummagene signatures
Set type: gene sets mined from supplementary tables of open-access papers
Resource: https://rummagene.com/

Labelled down (371):
CFB, CC2D2A, ADPRHL1, SOX9, LARGE2, CD99L2, CHRFAM7A, GAL, VIL1, IGFLR1, PRUNE2, ABTB3, PDE4A, NRXN2, FAM3D, NMNAT3, GTPBP3, H3C2, ELL3, PRMT6, ZNF219, AMACR, BCL3, PIGZ, MRPL10,
LTA4H, QSOX1, ADGRG1, C1QBP, RNF135, LRPPRC, TNFSF12-TNFSF13, TMEM141, EFTUD2, VWA1, ARHGEF19, EDA, NNMT, KCNN4, PARP3, GUCY2C, RPL28, CHDH, NDRG4, AGAP2, CNTNAP2, REG1B, TSNAXIP1, ZNF691, IGSF5,
LDLRAD4, TRIM24, ACSM3, STK32C, FZD5, PFKM, HLTF, DMRT2, KLK15, SOCS3, ROM1, PHB2, CREB3L4, HYKK, ASPHD1, KRTCAP3, KCNMB4, HOPX, EIF3D, ACOT2, PTP4A3, ACP3, GXYLT2, SPATA2L, RPS19,
KLHL35, SIPA1L2, TBCA, PMP22, ALDH1A1, RPLP2, CCDC110, STEAP1B, RNF208, RSAD1, PCP4, PLEKHA4, CEMIP, PRR15L, TBC1D22A, CEACAM5, LAGE3, TRIM59, PRR15, ZDHHC24, SLC51B, IFIT1, NIFK, APCDD1, TMEM43,
OGDHL, ZMYND10, ACAT1, TMEM25, COL27A1, SPATC1L, DPYSL3, TMEM132A, BRME1, SLC27A1, CEACAM7, CGREF1, ECSIT, IFI27L1, RPL13, LEF1, AGT, RPUSD4, CAPN5, ABCB1, NPL, GPR160, LRP4, MAMDC4, SUGCT,
NARF, KAZALD1, CHPT1, H1-10, KLK11, CHRD, KLK12, CARD19, LRIG1, TMEM52, AK4P3, SEZ6L2, EPPK1, RTN4RL2, RIIAD1, GCA, NDRG1, YDJC, KREMEN2, NPRL2, DPCD, BATF3, AIM2, REG1A, AGXT,
NFASC, MRPS2, MYCBPAP, BCKDHA, ACKR3, ARHGAP22, IGFBP2, PCTP, TLL2, GALM, PSKH1, SNTA1, CEACAM6, RUBCNL, QDPR, TRUB1, S1PR4, THAP12, NME4, STEAP3, DNAJC18, PSG6, PIM2, CYB5R1, RPL18,
PLA2G7, COA4, ZNF358, HOMEZ, EGLN3, PARP9, APOC1, ACOT1, SRPK1, DCUN1D5, EDN2, SPIRE2, IGSF8, ACOX2, IFI27, PEBP1, PDK1, CTAG1A, KCNK5, MVB12A, RPS13, NRXN3, FAM3B, NINJ2, TOP1MT,
TSPAN33, NRAP, RNPEPL1, THTPA, PSG4, ASIC1, SGO1, ADA, RPS16, LIAS, ACADSB, CES3, DELE1, ZC3H8, TTC39A, SLC27A5, SERPINB1, DENND2A, MEST, STEAP1, ESRRA, ITIH3, TSPAN12, NUAK2, CUEDC2,
IRF8, CHRNA7, RASL11A, RNF186, AK4, SERPINA1, LOXL1, AKR7L, PCBP4, FAM184A, CCDC78, DHRS4L1, RPUSD2, DHODH, TMUB1, BSPRY, SPINK1, ZNF629, ALDH1B1, SORBS1, ANO7, PSG8, TMEM37, MRPL16, RCL1,
PSG1, CCDC85B, RBFA, IFIT1B, COQ8A, IFT46, F12, CRACR2A, RTBDN, DHRS4L2, TSPAN7, AKR7A2, POLR1H, AXIN2, HACL2, SKAP1, SLC29A4, METRN, ME3, PDCD4, GOLM1, GBE1, SAMD13, APEX1, AKNA,
RPS28, P4HA1, RNASE4, AKR7A3, BTG2, TM7SF2, FAM174B, PCCA, ZFPM1, SDR42E1, TLCD5, MYBBP1A, RPS29, MUC1, NUDT18, PSG3, ACO2, TEX19, HSD17B11, RPS4X, FAM174A, TUBB3, KCNJ11, TOMM22, NDRG2,
PSG9, TSPAN31, ANG, ASB13, VAV3, CEACAM1, IL27RA, DHDH, CYTIP, ALDOC, H3C14, VWA5A, TRMT10C, TTLL7, LCP1, CPNE7, OSR2, TNFSF12, DDX10, THNSL1, FABP1, CTAG1B, CRYM, SLC68A1, SATB1,
FBXL16, MPL, LIFR, LIPE, ID4, HEYL, IFI27L2, POLL, LRFN3, TRAPPC6A, PLCD1, RPL18A, ACCS, SIAE, LGMN, CHCHD4, SLC12A2, RGS14, DHRS4, IDH2, FFAR4, CDH15, B3GNT4, LGALS3BP, DGAT2,
ACTG2, RGMB, REPIN1, MAP6D1, C2CD4C, WASHC3, H3C13, H3C15, HK1, PSG7, ZNF239, RWDD2A, RPS5, DMBT1, CNFN, CFTR, DACH1, MPI, DBN1, BAG2, NOL3

Gene set: PMC6551473-mmc4.xlsx-All Down-Unnamed 1
Study: PMC6551473
